phosphoribosyl-ATP diphosphatase activity
Candida tropicalis MYA-3404, Gene Ontology annotations

Catalysis of the reaction: 1-(5-phospho-D-ribosyl)-ATP + H2O = 1-(5-phosphonatoribosyl)-5'-AMP + diphosphate + H+.

Identifier: GO:0004636
Synonyms: phosphoribosyl-ATP pyrophosphatase activity
Parent terms: is a pyrophosphatase activity
Aspect: molecular function
Evidence codes: IEA electronic annotation

Genes annotated directly (1):
- HIS4 (trifunctional histidinol dehydrogenase/phosphoribosyl-AMP cyclohydrolase/phosphoribosyl-ATP diphosphatase): enables, IEA
